PMC6308911-mmc1.xlsx-ChEA IR IGH NGH-Unnamed 27 INSR
Homo sapiens, Enrichr library Rummagene kinases

Study: PMC6308911
Set type: gene sets mined from supplementary tables of open-access papers
Resource: https://rummagene.com/

Genes (72):
ACVR2A, AKAP9, ANK3, ANO4, AR, AVPR1A, B4GALT6, CD302, CRISPLD2, CYP7B1, EEF1A2, ELMO1, EPHB3, EPHX2, EZR, F3, FMO1, FOXC2, FRAS1, GABRA5, GADD45A, GPM6B, GPRC5C, GSN, HNRNPA2B1,
HOPX, IGSF10, KAZALD1, KCNAB1, KIT, LARP6, LEP, LRFN4, MAF, MET, MMP17, MTUS1, MX1, MX2, MYH2, OLFM2, OSTN, PCDH9, PDE3A, PFKL, PI15, PLXDC2, RAMP1, RBMS3, RGS20,
RUNX1T1, SDK1, SERPINB9, SFRP2, SFRP4, SLC16A12, SLC35A3, SLCO4C1, SMPDL3A, SNRPE, SPATA13, TBC1D1, TCF4, TERF1, TGFBR1, TNFRSF10A, TNFRSF10B, TNFRSF10C, TNFRSF10D, TPM2, XRCC1, ZRANB2
